Organism: Xenopus tropicalis
Source: Alliance of Genome Resources disease annotations
Evidence codes: IEA electronic annotation

Associated genes (1):
- snx27 (sorting nexin family member 27): implicated via orthology, IEA based on SNX27 (Hsa)

Disease: Damseh-Danson neurodevelopmental disorder
An autosomal recessive intellectual developmental disability that is characterized by global developmental delay apparent from infancy and that has material basis in homozygous or compound heterozygous mutation in the SNX27 gene on chromosome 1q21.
Identifier: DOID:0051092
Synonyms: NEURODEVELOPMENTAL DISORDER WITH SEIZURES, ABSENT LANGUAGE, AND BEHAVIORAL ABNORMALITIES
Parent terms: is a autosomal recessive intellectual developmental disorder
